Disease: hyperphosphatasia with impaired intellectual development syndrome 1
Species: Homo sapiens
Database: Rat Genome Database disease ontology annotations
Description: A hyperphosphatasia with impaired intellectual development syndrome that has material basis in homozygous or compound heterozygous mutation in the PIGV gene on chromosome 1p36.
Identifier: DOID:0070433
Synonyms: GLYCOSYLPHOSPHATIDYLINOSITOL BIOSYNTHESIS DEFECT 2; GPIBD2; HPMRS1; HYPERPHOSPHATASIA WITH INTELLECTUAL DISABILITY SYNDROME 1; Hyperphosphatasia with Mental Retardation Syndrome 1; Mabry syndrome
Parent terms: is a hyperphosphatasia with impaired intellectual development syndrome; is a Hypertelorism; is a Glycosylphosphatidylinositol Deficiency
Evidence codes: IAGP association of genotype and phenotype

Genes annotated directly (3):
- PIGV (phosphatidylinositol glycan anchor biosynthesis class V): IAGP from ClinVar; IAGP from OMIM; IAGP PMID:20802478; 5 more
- PGAP2 (post-GPI attachment to proteins 2): IAGP from ClinVar PMID:25741868
- PIGL (phosphatidylinositol glycan anchor biosynthesis class L): IAGP from ClinVar
